Organism: Arabidopsis thaliana
Source: Gene Ontology annotations
Aspect: biological process
Evidence codes: IBA biological aspect of ancestor; IEA electronic annotation; IMP mutant phenotype

Genes annotated directly (3):
- AT4G34270 (TIP41-like family protein): acts upstream of or within, IMP PMID:29602224 | involved in, IBA
- TAP46 (2A phosphatase associated protein of 46 kD): involved in, IMP PMID:21216945; IBA; IEA
- TOR (target of rapamycin): involved in, IBA

Genes annotated directly: involved in, IEA; IBA (4):
RAPTOR1 LST8-1 RAPTOR2 LST8-2

GO term: TOR signaling
The series of molecular signals mediated by TOR (Target of rapamycin) proteins, members of the phosphoinositide (PI) 3-kinase related kinase (PIKK) family that act as serine/threonine kinases in response to nutrient availability or growth factors.
Identifier: GO:0031929
Synonyms: target of rapamycin signaling pathway; target of rapamycin signalling pathway; TOR signal transduction; TOR signaling pathway; TOR signalling pathway
Parent terms: is a intracellular signal transduction
